Transcription factor: GBX1 (gastrulation brain homeobox 1)
Species: Homo sapiens
Database: ChEA3 tissue library, osteoblast
Content: genes co-expressed with the factor in samples of this tissue

Co-expressed genes (300):
CDX2, CIR1P2, PRR35, UTF1, MAGEB6, SOX8, ASB5, PAGE2, RAPSN, RP1-302G2.5, SP9, MEPE, IRS4, CYP4F32P, RP11-408E5.4, UNCX, AC006548.26, AC073464.11, AP000362.1, CASP1P1, CH17-60O17.1, CH17-60O17.4, CTD-2272G21.1, CTD-2526L21.2, CTD-2587H24.4,
CTD-2651B20.2, DUX4L10, DUX4L11, DUX4L14, DUX4L15, ENSAP3, FAM8A3P, FGFR1OP2P1, GAGE12C, GAGE12D, GKN3P, HBZ, HMGB1P29, IGHV3-79, IGLV3-29, IGLV7-46, KRTAP8-2P, LA16C-349E11.1, MAGEB2, MGAT2P1, MRPL50P1, MTCO2P4, MYCLP2, NCOR1P3, OR8S21P,
PPP1R26P3, PPP1R2P5, RP1-66C13.4, RP11-1149M3.2, RP11-130N24.2, RP11-16F15.4, RP11-179A10.3, RP11-197B12.1, RP11-294C11.11, RP11-300I6.5, RP11-366M4.14, RP11-432M8.19, RP11-544M22.3, RP11-636N17.1, RP11-983G14.2, RP4-607J2.1, RPL7P3, RPP40P2, SSR1P2, TRBV12-2, TRIM43CP, TRIM51BP, UGT1A5, USP17L12, USP17L21,
VDAC1P12, VN1R91P, IGHV3-42, RP11-294C11.3, SHD, MYOD1, VGLL2, GATA5, RP6-24A23.6, FITM1, TNNI1, PRAME, MYF5, OR10R3P, TAC3, ELAVL2, MSTN, GPR179, PAX7, MYL1, CDH15, RP11-320N7.1, WT1, MYL2, C6orf15,
F13A1, AC006022.4, AF238380.8, FAM166AP1, FGF4, FIGLA, IL6RP1, MS4A13, OR7E83P, RP11-230C9.1, RP5-1100H13.3, RP5-831C21.1, SPIC, TRIM49D1, YY1P1, GABRA3, NCAPGP2, KCNH2, L1CAM, SFRP5, CHRND, MYH7, BECN2, XAGE1A, MYMK,
ACTC1, OR2W3, LBX1, WNT3A, SMYD1, BPIFA1, NPY5R, ALPK3, NKX2-1, BEND4, CHRNG, LHX6, ADGRA1, NGFR, POU4F1, MYBPC1, ACTA1, HOXB8, NOP56P2, HOXB6, MYOG, CAMKV, KCNQ2, DUSP9, SOX21,
FNDC5, CHRNA1, AVPR2, HOXB5, EPHA7, TNNT2, RP11-775A1.2, KLHL41, MNX1, RP11-723C11.2, SBK2, MYL11, UTS2R, NKX2-4, MUSK, AMH, XIRP2, NRAP, GZMB, FOXD3, CT45A10, SGCA, MYO18B, PRRT4, DUSP13B,
HOXB3, KLK8, MMP9, CAV3, MB, SAGE1, NES, GALNT13, TCF15, MYO3A, ARPP21, HOXB9, DUX4L13, GH2, IGHVII-65-1, FLT4, HS3ST5, HMX1, TNFRSF13C, NNAT, MYBPH, NKX3-2, MAPK15, CBFA2T3, CKM,
BHLHE23, CARD18, GRPEL2P3, IGHV7-81, IGLC3, OR2AT2P, OR7E163P, RP11-273P3.1, RP11-63E5.1, GATA4, SCGB1C1, TRDV2, TNNC1, DLL1, MAGEA2, IGFBPL1, KLHL40, JPH1, MAGEA1, PAGE5, MYF6, TRIM58, ARHGAP4, TMEM229A, AC079987.2,
RP13-26D14.2, HBB, PRF1, HOOK1, FAM163B, RP1-85D24.1, SKP2, SFTA3, ELMOD1, ACTB, TRGV2, TBX20, OLIG2, TP73, TRIM48, C14orf180, PITX3, CHRNA4, ADGRG6, RP11-551L14.8, MAGEA4, RBFOX1, GATM, MEGF10, VSIG2,
RP11-34E5.4, MPO, TNNT3, DOK7, VASH2, BMP7, LRRC17, FGFR4, MATK, EN2, RASGRF1, MGAT5B, FOLR1, SLF2, FXYD6, AHCYP3, PRDM13, CTD-2318O12.1, COX6A2, CTBP2P2, ST8SIA4, TMEM235, ILF3, OR14K1, LAD1,
GPC2, LTK, QRFPR, LIN28B, NKX1-2, PAWRP1, CHRNB1, IGKV1OR-2, SMPX, OR2T8, NUP210P1, RP11-169D4.4, RPL23AP28, LHX1, HAND1, NWD2, ZBED10P, CRPP1, RP11-641A6.8, FRMPD1, MYCL, BSN, LYPD6, TRIM55, COBL
